melanosome assembly (GO:1903232)
Mus musculus, miEAA, GO Annotations indirect mature

microRNAs (34):
mmu-miR-1195, mmu-miR-124-3p, mmu-miR-136-5p, mmu-miR-15a-5p, mmu-miR-17-5p, mmu-miR-181a-5p, mmu-miR-181b-5p, mmu-miR-181c-5p, mmu-miR-181d-5p, mmu-miR-1843a-5p, mmu-miR-185-5p, mmu-miR-1943-5p, mmu-miR-1953, mmu-miR-1958, mmu-miR-199a-3p, mmu-miR-199b-3p, mmu-miR-19b-3p, mmu-miR-216a-5p, mmu-miR-26a-5p, mmu-miR-301b-3p, mmu-miR-3062-5p, mmu-miR-3076-5p, mmu-miR-3089-5p, mmu-miR-30e-5p, mmu-miR-3109-3p,
mmu-miR-340-5p, mmu-miR-3473a, mmu-miR-369-3p, mmu-miR-374b-5p, mmu-miR-466f-3p, mmu-miR-5135, mmu-miR-758-3p, mmu-miR-882, mmu-miR-9-5p
